Gene list: dtnbp1
Organism: Homo sapiens
Source: Harmonizome dataset GeneRIF Biological Term Annotations
Set type: biological term
Association: gene-biological term associations from literature-supported statements describing functions of genes
Measurement: association by literature curation

Genes (14):
- BDNF (brain derived neurotrophic factor)
- COMT (catechol-O-methyltransferase)
- DAO (D-amino acid oxidase)
- DAOA (D-amino acid oxidase activator)
- DAOA-AS1 (DAOA antisense RNA 1)
- DTNBP1 (dystrobrevin binding protein 1)
- GRM3 (glutamate metabotropic receptor 3)
- HTR2A (5-hydroxytryptamine receptor 2A)
- IL3 (interleukin 3)
- NRG1 (neuregulin 1)
- PIP4K2A (phosphatidylinositol-5-phosphate 4-kinase type 2 alpha)
- PPP3CC (protein phosphatase 3 catalytic subunit gamma)
- RGS4 (regulator of G protein signaling 4)
- SLC6A4 (solute carrier family 6 member 4)
